MuvB complex subunits
Homo sapiens, HGNC gene groups

MuvB complexes are key to regulating the cell-division cycle. The MuvB complex can form part of the transcriptional repressor complex DREAM, or part of the activator complexes MMB and FOXM1-MuvB.  When cells are not actively dividing, the DREAM complex represses G1/S and G2/M genes. The expression of mitotic genes in the G2/M stage of the cell cycle can be regulated by MuvB activator complexes which include either the oncogenic transcription factor B-MYB or FOXM1. References: PMID:24710275, PMID:35468940.

Identifier: HGNC group 2281
Parent terms: subgroup of DREAM complex subunits; subgroup of MMB complex subunits; subgroup of FOXM1-MMB complex subunits

Members (5):
- LIN37 (lin-37 DREAM MuvB core complex component)
- LIN52 (lin-52 DREAM MuvB core complex component)
- LIN54 (lin-54 DREAM MuvB core complex component)
- LIN9 (lin-9 DREAM MuvB core complex component)
- RBBP4 (RB binding protein 4, chromatin remodeling factor)
